GO term: macrophage migration inhibitory factor signaling pathway
Species: Macaca mulatta
Database: Gene Ontology annotations
Description: The series of molecular signals initiated by macrophage migration inhibitory factor binding to its receptor on the surface of a target cell, and ending with the regulation of a downstream cellular process, e.g. transcription.
Identifier: GO:0035691
Synonyms: macrophage migration inhibitory factor signalling pathway; MIF signaling pathway
Parent terms: is a cytokine-mediated signaling pathway
Aspect: biological process
Evidence codes: IEA electronic annotation

Genes annotated directly (1):
- CD74 (CD74 molecule): involved in, IEA
